Organism: Candida albicans SC5314
Source: Candida Genome Database phenotype annotations

Genes whose perturbation gives this phenotype (3):
- SKN1 (Skn1p): null, homozygous diploid, classical genetics PMID:9079924
- GSC1 (1,3-beta-glucan synthase): null, heterozygous diploid, classical genetics PMID:9209021
- KRE6 (beta-glucan synthesis-associated protein): null, heterozygous diploid, classical genetics PMID:9079924

Phenotype: resistance to chemicals: normal (Echinocandin B)
Parent terms: is a resistance to chemicals: normal
